X-linked lymphoproliferative syndrome 1
Mus musculus, Rat Genome Database disease ontology annotations

A lymphoproliferative syndrome characterized by severe immune dysregulation after viral infection that may manifest as severe or fatal mononucleosis, acquired hypogammaglobulinema, hemophagocytic lymphohistiocytosis, and/or malignant lymphoma and that has material basis in X-linked mutation in the SH2D1A gene on chromosome Xq25.

Identifier: DOID:0060705
Synonyms: SH2D1A-RELATED CONDITION; X-LINKED LYMPHOPROLIFERATIVE DISEASE DUE TO SH2D1A DEFICIENCY; XLP1
Parent terms: is a lymphoproliferative syndrome; is a X-linked recessive disease
Evidence codes: IAGP association of genotype and phenotype; ISO sequence orthology

Genes annotated directly (1):
- Sh2d1a (SH2 domain containing 1A): IAGP from MouseDO; ISO from OMIM; ISO from ClinVar PMID:10598819
